Organism: Danio rerio
Source: FishEnrichr library GO Biological Process 2018
Set type: genes annotated to a Gene Ontology biological process

Genes (47):
- parietopsin (parietopsin)
- gna14 (G protein subunit alpha 14)
- LOC101885642 (beta-2 adrenergic receptor)
- zgc:194202 (zgc:194202)
- LOC571123
- rxfp3 (relaxin family peptide receptor 3)
- or90a1 (odorant receptor, family 90, subfamily A, member 1)
- gnat2 (G protein subunit alpha transducin 2)
- senp7b (SUMO specific peptidase 7b)
- chrm3b (cholinergic receptor, muscarinic 3b)
- or90d3 (odorant receptor, family 90, subfamily D, member 3)
- taar14i (trace amine associated receptor 14i)
- cysltr1 (cysteinyl leukotriene receptor 1)
- adra1d (adrenoceptor alpha 1D)
- chrm3a (cholinergic receptor, muscarinic 3a)
- gna13a (G protein subunit alpha 13a)
- gnai2b (G protein subunit alpha i2b)
- gnav1 (guanine nucleotide binding protein (G protein) alpha v1)
- oprm1 (opioid receptor, mu 1)
- sstr5 (somatostatin receptor 5)
- oprk1 (opioid receptor, kappa 1)
- htr2cl2 (5-hydroxytryptamine (serotonin) receptor 2C, G protein-coupled-like 2)
- or90b1 (odorant receptor, family 90, subfamily B, member 1)
- gnaia (guanine nucleotide binding protein (G protein), alpha inhibiting activity polypeptide a)
- sstr3a (somatostatin receptor 3a)
- adrb3b (adrenoceptor beta 3b)
- gna14a (G protein subunit alpha 14a)
- chrm4a (cholinergic receptor, muscarinic 4a)
- gna13b (G protein subunit alpha 13b)
- gna15.3 (G protein subunit alpha 15, tandem duplicate 3)
- or93a7 (olfactory receptor, family 93, subfamily A, member 7)
- gpr101 (G protein-coupled receptor 101)
- or90e2 (odorant receptor, family 90, subfamily E, member 2)
- or90d2 (olfactory receptor, family 90, subfamily D, member 2)
- or93a1 (odorant receptor, family 93, subfamily A, member 1)
- ghrhra (growth hormone releasing hormone receptor a)
- si:dkey-100n23
- gnai2a (G protein subunit alpha i2a)
- gcgb (glucagon b)
- or137-9 (odorant receptor, family H, subfamily 137, member 9)
- gnal2 (guanine nucleotide binding protein (G protein), alpha activating activity polypeptide, olfactory type 2)
- gcga (glucagon a)
- or90b2 (odorant receptor, family 90, subfamily B, member 2)
- gnat1 (G protein subunit alpha transducin 1)
- or137-8 (odorant receptor, family H, subfamily 137, member 8)
- adrb3a (adrenoceptor beta 3a)
- cmklr2 (chemerin chemokine-like receptor 2)

Gene list: htr2cl1
